Organism: Mus musculus
Source: Rat Genome Database disease ontology annotations
Evidence codes: IAGP association of genotype and phenotype; IMP mutant phenotype; ISO sequence orthology

Genes annotated directly (23):
- Kif1a (kinesin family member 1A): ISO from ClinVar PMID:25741868
- Ogt (O-linked N-acetylglucosamine (GlcNAc) transferase (UDP-N-acetylglucosamine:polypeptide-N-acetylglucosaminyl transferase)): ISO from ClinVar PMID:25741868
- Gli2 (GLI-Kruppel family member GLI2): ISO PMID:12947339
- Klhl17 (kelch-like 17): ISO from ClinVar PMID:32641753
- Loxhd1 (lipoxygenase homology domains 1): ISO from ClinVar PMID:24033266
- Shh (sonic hedgehog signaling molecule): ISO PMID:25003913
- Polr2b (polymerase (RNA) II (DNA directed) polypeptide B): ISO from ClinVar PMID:32641753
- Ctnna3 (catenin alpha 3): ISO PMID:35199045
- Hnf1b (HNF1 homeobox B): ISO PMID:35199045
- Nog (noggin): IAGP from MouseDO; IMP PMID:17260385
- Itsn1 (intersectin 1 (SH3 domain protein 1A)): ISO from ClinVar PMID:32641753
- Cdh23 (cadherin related 23 (otocadherin)): ISO from ClinVar PMID:28492532
- Ep300 (E1A binding protein p300): ISO from ClinVar PMID:25741868
- Sclt1 (sodium channel and clathrin linker 1): ISO from ClinVar PMID:25741868
- Kmt2d (lysine (K)-specific methyltransferase 2D): ISO from ClinVar
- Add1 (adducin 1): ISO from ClinVar PMID:32641753
- Chd7 (chromodomain helicase DNA binding protein 7): ISO from ClinVar PMID:16763960
- Pax3 (paired box 3): ISO from ClinVar PMID:20127975
- Tcf4 (transcription factor 4): ISO from ClinVar PMID:16199547
- Tlr9 (toll-like receptor 9): ISO from ClinVar PMID:32641753
- Mycn (Mycn proto-oncogene, bHLH transcription factor): ISO from ClinVar PMID:15821734
- Alx4 (aristaless-like homeobox 4): ISO from ClinVar PMID:19692347
- Smad6 (SMAD family member 6): ISO from ClinVar PMID:28492532

Disease: esophageal atresia/tracheoesophageal fistula
A gastrointestinal system disease that is characterized by abnormal development of the esophagus and trachea where the upper esophagus does not connect (atresia) to the lower esophagus and stomach and may also include tracheoesophageal fistula where the esophagus and the trachea are abnormally connected which allows fluids from the esophagus to get into the airways and interfere with breathing.
Identifier: DOID:0080171
Synonyms: Ea-Tef; esophageal atresia and/or tracheoesophageal fistula; esophageal atresia with or without tracheoesophageal fistula; tracheoesophageal fistula with or without esohageal atresia
Parent terms: is a esophageal atresia; is a Tracheoesophageal Fistula
